Organism: Homo sapiens
Source: miEAA, miRPathDB GO Biological process mature

microRNAs (20):
hsa-miR-425-3p hsa-miR-206 hsa-miR-34a-3p hsa-miR-199a-5p hsa-miR-518c-3p hsa-miR-1185-2-3p hsa-miR-34a-5p hsa-miR-324-5p hsa-miR-30c-5p hsa-miR-184 hsa-miR-203a-3p hsa-miR-125a-5p hsa-miR-125b-5p hsa-miR-106b-3p hsa-miR-210-3p hsa-miR-339-3p hsa-miR-22-3p hsa-miR-3177-3p hsa-miR-9-3p hsa-miR-1185-1-3p

microRNA set: carbohydrate metabolic process
